Organism: Schizosaccharomyces pombe
Source: PomBase single-locus phenotype annotations

Genes whose perturbation gives this phenotype (1):
- prp16: prp16-F528S (amino_acid_mutation, Not assayed or wild type, Enzyme assay data) PMID:30810475

Phenotype: normal 3'-5' RNA helicase activity
A molecular function phenotype in which the observed rate of an 3'-5' RNA helicase activity is normal (i.e. indistinguishable from wild type).
Identifier: FYPO:0006943
Parent terms: is a normal catalytic activity
